GO term: asparaginase activity
Species: Arabidopsis thaliana
Database: Gene Ontology annotations
Description: Catalysis of the reaction: L-asparagine + H2O = L-aspartate + NH4+.
Identifier: GO:0004067
Parent terms: is a amidase activity
Aspect: molecular function
Evidence codes: EXP inferred from experiment; IBA biological aspect of ancestor; IDA direct assay; IEA electronic annotation

Genes annotated directly (3):
- AMI1 (amidase 1): enables, EXP PMID:12620340; IEA
- ASPGA1 (N-terminal nucleophile aminohydrolases (Ntn hydrolases) superfamily protein): enables, IDA PMID:16705405; IBA
- ASPGB1 (N-terminal nucleophile aminohydrolases (Ntn hydrolases) superfamily protein): enables, IDA PMID:16705405; IBA
